Gene list: PMC6036613 F3
Species: Homo sapiens
Database: Enrichr library PFOCR Pathways 2023
Study: PMC6036613
Set type: genes read from a pathway figure of a published paper
Resource: https://pfocr.wikipathways.org/

Genes (12):
- TAB1 (TGF-beta activated kinase 1 (MAP3K7) binding protein 1)
- RELA (RELA proto-oncogene, NF-kB subunit)
- RELB (RELB proto-oncogene, NF-kB subunit)
- NGF (nerve growth factor)
- ZAP70 (zeta chain of T cell receptor associated protein kinase 70)
- LTA (lymphotoxin alpha)
- EGF (epidermal growth factor)
- LTBR (lymphotoxin beta receptor)
- WNK1 (WNK lysine deficient protein kinase 1)
- TGFA (transforming growth factor alpha)
- LCK (LCK proto-oncogene, Src family tyrosine kinase)
- CD40 (CD40 molecule)
